Gene set: 15529182-Table3
Species: Homo sapiens
Database: Harmonizome dataset GeneSigDB Published Gene Signatures
Study: PMID:15529182
Link: http://genesigdb.org/genesigdb/signaturedetail.jsp?signatureId=15529182-Table3
Set type: PubMedID
Association: gene-PubMedID associations by PubMedID of publication reporting gene signature
Measurement: association by data aggregation

Genes (7):
- ATP5MG (ATP synthase membrane subunit g)
- LMNB1 (lamin B1)
- LRP3 (LDL receptor related protein 3)
- RARB (retinoic acid receptor beta)
- SERP1 (stress associated endoplasmic reticulum protein 1)
- SUPT4H1 (SPT4 homolog, DSIF elongation factor subunit)
- UBE2A (ubiquitin conjugating enzyme E2 A)
